Organism: Rattus norvegicus
Source: Rat Genome Database disease ontology annotations
Evidence codes: ISO sequence orthology

Genes annotated directly (4):
- Akt1 (AKT serine/threonine kinase 1): ISO from ClinVar PMID:26137586
- Dicer1 (dicer 1 ribonuclease III): ISO from ClinVar PMID:22187960
- Gnas (GNAS complex locus): ISO from ClinVar PMID:10980525
- Tert (telomerase reverse transcriptase): ISO from ClinVar PMID:23348503

Disease: juvenile type testicular granulosa cell tumor
Identifier: DOID:6032
Synonyms: juvenile granulosa cell tumor; juvenile granulosa cell tumour; juvenile type granulosa cell neoplasm; Juvenile type granulosa cell tumor; Juvenile type Granulosa cell tumour; juvenile type testicular granulosa cell tumour
Parent terms: is a testicular sex cord-stromal neoplasm; is a testicular granulosa cell tumor
